Hyperimidodipeptiduria
Homo sapiens, Enrichr library Rare Diseases AutoRIF ARCHS4 Predictions

Set type: genes associated with a disease
Resource: https://amp.pharm.mssm.edu/geneshot/

Genes (200):
TRAPPC10, KLF13, TAP1, MOGAT2, SLC46A3, RAB43, TMEM127, PBX2, SLC6A6, KCNQ1, PLB1, AP5B1, LILRB3, TNFRSF10C, VASP, GK, RASSF3, CSF2RB, TNFSF10, IGF2R, TXNIP, STAT6, CYP4F2, VNN2, FOXO4,
TEP1, SECTM1, ARHGAP27, CTDSP1, HSD17B11, NR1H4, KHK, APH1A, HLA-B, IL17RA, FURIN, ANXA11, ABTB1, MYO9B, XPNPEP2, CLRN3, BCL3, CREB3L3, TLR2, GRK2, NUCB1, SMAP2, STK40, EVI2B, WIPF1,
NFAM1, ADGRE5, SLC39A5, MAP3K11, DNM2, VSIR, TLR1, SH3BP1, HLA-E, ARAP1, SLC23A1, SEPTIN9, AGPAT3, VNN1, ACSL5, MEP1A, MVP, BTNL8, NR1I2, GAK, CYTH1, MAP3K3, GBA3, SLC38A10, MINK1,
SELENOP, HLA-A, KHNYN, NCF2, SERPINA1, FMNL1, XPO6, MXD1, C1RL, MYO1F, TRIM25, FAM53B, RXRA, ALDOB, CTSS, RNF149, TNFRSF14, TYK2, TLN1, ARHGAP30, ZDHHC18, PTPRJ, P2RY13, CES2, CYP4F3,
ACAA1, SUN2, FCGRT, THEMIS2, CLCN7, MTTP, EFHD2, TSPAN8, TCIRG1, HCK, ADAM8, TNFRSF1B, DGAT1, SUSD6, TMEM164, PACSIN2, CPPED1, PLXNC1, RASSF5, IL6R, WDTC1, NLRC5, TNFRSF1A, NBEAL2, SBNO2,
TRAPPC14, EHBP1L1, TLR4, MYO1A, UPF1, GRK6, ELF4, LRRC25, TMEM63A, FPR1, CHST15, ANPEP, PSAP, ESRRA, BCL6, CDHR5, ARRB2, TLR8, OTC, TGOLN2, GBP2, MGAT4B, ACSL1, MLLT6, IFNGR2,
CDC42SE1, ITGAX, CYP27A1, CDHR2, MGAT1, CYP4F12, RAB5C, STAT3, GNAI2, ENTPD8, ARHGEF11, LITAF, RASSF2, OGFR, TPP1, C1orf115, PICALM, LRP10, ISY1-RAB43, ADAR, GLYCTK, APOBR, MCL1, LCP1, ITPK1,
RPS6KA1, USP19, IL13RA1, AQP9, CTDSP2, TMBIM1, MPEG1, HLA-C, SIRPA, PCK1, PCK2, ARHGAP45, WDR81, TBC1D2B, LYN, ITM2B, NADK, ARHGEF18, CSK, MYD88, PRKCD, MGAM, GJB1, PRAP1, CYP2C18
